# negative regulation of endoplasmic reticulum stress-induced intrinsic apoptotic signaling pathway

Organism: Caenorhabditis elegans
Source: Gene Ontology annotations
Aspect: biological process
Evidence codes: IBA biological aspect of ancestor; IMP mutant phenotype

Any process that stops, prevents or reduces the frequency, rate or extent of an endoplasmic reticulum stress-induced intrinsic apoptotic signaling pathway.

Genes annotated directly (3):
- lrk-1 (Leucine-rich repeat serine/threonine-protein kinase 1): involved in, IMP (part of cellular response to stress) PMID:21857923; IBA
- pmk-1 (Mitogen-activated protein kinase pmk-1): involved in, IMP (part of cellular response to stress) PMID:21857923
- sek-1 (Dual specificity mitogen-activated protein kinase kinase sek-1): involved in, IMP (part of cellular response to stress) PMID:21857923

Identifier: GO:1902236
Synonyms: down regulation of apoptosis in response to ER stress; down regulation of apoptosis triggered by ER stress; down regulation of endoplasmic reticulum stress-induced apoptosis; down regulation of ER stress-induced apoptosis; down regulation of intrinsic apoptotic signaling pathway in response to endoplasmic reticulum stress; down regulation of intrinsic apoptotic signaling pathway induced by endoplasmic reticulum stress
Parent terms: is a regulation of endoplasmic reticulum stress-induced intrinsic apoptotic signaling pathway; is a negative regulation of response to endoplasmic reticulum stress; is a negative regulation of intrinsic apoptotic signaling pathway
Regulates: negatively regulates intrinsic apoptotic signaling pathway in response to endoplasmic reticulum stress
